# AT2G28810 (part 5 of 6)

Organism: Arabidopsis thaliana
Source: AGRIS AtRegNet

DAP-seq targets, PMID 27203113, continued:
AT1G11940, AT4G23432, AT3G53550, AT2G02520, AT1G36992, GSL11, AT2G20613, AT3G43880, RTFL3, AT3G16060, AT5G43240, AT4G22020, XLG3, AT5G66580, AT5G38010, NP2, AT5G40910, NAC103, AT4G14746, NRPB8A, SQS1, AT5G59055, BSL1, AT3G08490, AT5G35735,
POLH, AT1G14710, ERF38, RR21, AT5G12410, AT3G47800, AT2G27090, AT2G41820, PUM5, AT5G44770, SAY1, PAE1, SWEET9, AT1G41810, AT1G18900, AT3G25190, AT4G29640, ARR4, CB5-E, ASP2, AT2G48060, NAC070, AT2G20060, AT3G12835, AT1G34419,
AT1G16790, PI4K GAMMA 7, AT1G11362, AT5G29054, AT2G35680, AT2G47830, AT3G07300, LCR62, AT4G07693, AT3G59300, AT2G35615, AT1G28310, LYM2, AT5G50410, AT3G28705, AT3G26561, AT3G01860, AT3G52460, AT2G17320, AT5G16610, NTT, AGP7, SPL4, AT5G41980, AT1G08800,
NAC036, RAB7A, AT3G14190, MSH3, AT1G54950, AT5G66560, AT3G46420, PUM2, ASML2, AT5G18940, CLE22, AT5G37230, AT3G27050, AT5G12320, AT1G14250, AT1G47705, PUM11, AT1G75394, AT3G44790, AT4G16490, AT5G64690, AT4G20770, MYB13, AT1G22950, AT1G51300,
AT4G08107, AT3G15810, AT2G13380, AT4G16560, AXS2, AT1G62410, FAB1A, TRM8, AT4G08092, AT2G27750, NUDX23, AT2G40116, SYP131, RGF4, RS31, AT3G13740, AT3G48370, AT5G22390, AT5G28765, AT5G45275, AT1G36740, AT1G71810, AT3G62010, AT5G55508, AT1G33910,
AT2G35613, GL2, AT1G35960, MAPR4, AT5G61530, OMT1, LHCA2, AT5G36960, RTNLB3, PDE331, JLO, AT1G44414, NRT1.9, AT4G12090, AT4G33080, AT3G04760, AT4G06508, SETH6, GRP-3, HERK1, AT5G18005, CYP86C2, AT1G64340, BGLU6, AT1G19715,
RST1, WRKY42, AT1G78530, AT3G02290, AT5G04320, AT5G03775, AT2G13410, AT4G06632, MC6, AT5G43720, AT1G08350, ARI10, AT5G40470, FQR1, AT1G35600, AT1G51200, AT1G04480, CYCP4;1, AT1G76994, AT4G22440, AT2G39170, NAC032, AT5G15140, AT4G11790, AT2G32190,
AT3G05858, AT5G20110, AT1G74730, ACC1, AT1G18270, AT3G30778, AT4G30690, AT2G06410, RD21B, AT2G28710, LSH2, AT5G56220, AT3G63233, AT5G28935, AT1G56480, TRN1, CYP705A21, AT3G26934, QKY, AT1G30600, CDC20.4, AT4G28080, AT5G02440, AT5G19430, AT2G28750,
AT1G67792, AT5G18160, AT5G43000, SK13, AT4G11876, LPAT5, AT1G47910, AT5G18550, AT2G10611, AT2G39130, BEL10, AT5G50120, AT2G38480, CLE5, AT4G19160, DUF8, IRE1A, MIR159b, AT1G23980, AT5G43390, AT5G12400, PHT3;3, AT4G24840, CAS1, AT5G10760,
AT2G16690, NAC052, AT5G46600, AT1G24145, AT2G31810, PYL1, AT3G13670, AT3G17750, AT5G36290, AT1G48100, AT5G52820, KPL, AT5G46871, LCR5, AT1G22980, TPS02, AT1G04340, AT4G33110, SR1, AT4G15650, RAP2.4, AT2G20210, AT5G27370, HOS15, AT4G37550,
AT4G37880, SADHU3-1, AT2G15700, AT5G04080, AT4G32970, AT3G04390, AT1G60890, AT2G04795, AT1G17145, AT4G33145, ckl7, AT1G02460, AT3G13480, CLE20, AT3G45160, FRS10, AT5G07910, AT2G17830, AT4G32330, AT3G42712, AT1G68040, AT3G46280, AT3G61723, AT3G13020, AT5G50801,
GSTU12, AT5G33251, AT5G05365, AT5G14790, AT4G08074, AT4G39672, BSK5, MNS2, CRK32, AT1G01500, ARP1, AT4G36430, AT3G28611, AT1G42710, AT2G04760, AT3G49640, AT1G69300, AT3G24460, AT4G08230, TOE2, AT5G37520, NET1C, AT2G23860, AT2G34950, EDA14,
XIF, AT1G72270, ANNAT4, AT2G19180, EXPA23, GAE4, AT1G20500, WIP3, AT3G62190, AT5G37072, SAG21, XTH28, CRK24, ATGP4, OVA4, AT4G16650, AT2G47500, AT1G72190, UGLYAH, AT4G04525, ISU1, AT3G60310, AT4G04290, ERF-1, AT1G56612,
AT5G31302, AT4G22360, AT5G51360, AT4G26120, PRF1, GPAT3, DUF 10, UGP1, WIN2, Phox3, LATE, AT5G17140, AT1G06930, RHS8, AT2G06020, RABG3B, RTFL5, AT5G54700, AT2G13295, AT1G67328, AT1G57780, AT4G13730, LEP, ATL43, AT1G09400,
AT1G61710, AT5G26740, AT3G26511, PIN3, NAC066, AT5G61300, NCED3, UBC33, AT3G32290, AZG2, FNR2, AT3G19530, AT3G28005, AT4G29560, AT4G07516, AT1G51290, AT3G12760, AT2G23530, KCS21, AT5G01445, AT2G37100, AT5G16110, AT3G59660, AT1G17744, AT5G28000,
AT3G29270, AT4G03038, AT2G35590, AT3G42553, AT1G76800, AT5G56690, AT5G28545, VAM3, AT3G28945, LSP1, CYP710A4, BT4, AT1G72141, AT1G70780, ICL, AT5G46710, AT2G19796, AT4G37240, AT3G50030, SRO2, NIT3, AT4G20310, SQE2, PEX12, AT5G61970,
AtHB23, AT1G06590, AT3G26440, AT5G20670, ACLA-1, AT4G17650, ATHM2, AT4G39795, AT3G22020, GDU5, AT3G10585, TIP2, PP2-A5, AT5G35725, AT1G05205, AT1G69450, OVA2, AT1G68160, AT2G31290, IDH2, AT2G34800, WRKY18, AT4G11630, ELO1, ATRPAC42,
ATH9, LACS6, DIR1, AT3G12965, AT5G59660, AT1G50570, AGO10, AT5G47490, EVE1, ISA1, AT1G34440, HSP81-2, AT1G62214, AT5G02740, TIM, CIB1, AT2G29920, AT1G50970, UBP5, XTH18, MOS11, AT4G03913, AT5G42620, AT1G64910, AT3G33005,
XGD1, MEE14, ATB' GAMMA, AT1G77840, BBX18, NST1, AT2G35738, AT2G20590, RbcX1, UCP5, ZTL, AT5G58900, HSC70-1, CRC, AT3G42160, AT5G65590, AT5G56544, CMPG2, EMB2369, AT5G43620, AT5G51930, AT5G42430, EIF4E, XTH10, ERH3,
AT2G28310, RPL12-B, TRX1, ASG8, AT2G20280, AT1G70640, AT3G53850, IDD2, AT4G15000, AT1G01450, AT4G37095, AT2G06080, AT2G13469, AT2G43300, MIR172a, AT2G39300, MIR157b, CHR11, AT5G43180, AT3G57800, AT5G04810, AT2G12660, SPPL5, UBC36, ZFP7,
AT5G44550, AT2G11020, AT2G40980, IQD25, eIF6B, AT3G44935, TPR2, ICK1, BRH1, CLC2, AT4G27740, AT3G32021, AT5G40100, AT1G51050, IDD12, AT5G28300, AT4G33620, AT1G45030, CYP86A4, AT3G46570, AT1G50390, HON5, AT1G73810, PME31, AT3G02250,
AT1G33680, RTL3, AT1G19540, AT4G26990, LARP6a, OEP37, AT5G42730, KINESIN-13A, AT1G73820, AT3G56410, AT2G46600, DREB2A, AT5G39410, AT3G45256, AT5G01700, AT2G16380, AT1G23700, PLL4, AT2G47970, AT5G36296, AT2G47390, AT4G32600, AT1G64235, AT1G01115, AT4G18260,
AGAL2, AT2G22420, AT2G40230, AT5G23989, GH9B18, FTSH12, AT1G68360, PAP17, AT1G69990, AT2G05530, AT2G40711, PAD3, AT4G17240, AT4G12510, UBC11, AT2G32970, AT4G31360, AT1G04445, emb1974, CMT2, AT4G18815, AT2G37555, MYB107, AT1G80510, WOX13,
EIL3, AT3G02500, AT2G16595, AT3G28620, AT1G62880, MIR399c, IAA13, TOM20-3, AT3G18700, GAUT12, AT3G14830, AT4G30310, AT2G33180, ETL1, AT1G21530, ABCI8, DRM2, AT2G04620, AT2G11320, AT4G11340, AT5G19485, AT3G02340, AT4G30150, IDL1, AT3G49230,
AT1G02890, AT1G78200, AT2G03420, AT4G19570, PRP40C, ECT9, NUDX25, PRP2, AT2G44210, AT1G77680, AT1G15970, ORP4C, MIR393b, MYB29, GPDHp, La2, AT2G03250, AT1G29785, AT1G36940, MKS1, AT2G42960, AT2G30890, VAMP711, AT1G79990, AT4G09090,
PSRP4, AT2G47740, AT2G14605, TRM4, AT2G27270, FH8, AT4G32800, PUM7, AT5G10310, AT1G12960, CRF10, AT3G18779, AT1G55070, AT4G22580, MEMB11, AT4G12290, AT1G20220, AT2G39420, AT3G14890, ABCB27, ABCG21, AT4G06548, AT5G35940, CRF5, AT4G35810,
PERK10, AT3G19790, AT5G64250, AT3G60510, AT4G05575, AT4G11450, AT2G26780, AKR4C8, NUFIP, AT2G05370, AT2G33435, AT2G07310, AT2G27402, AT2G28600, AT5G50805, SAP7, AT1G77610, AT1G43020, GLR1.1, AT1G63810, PEX11C, ACI1, PELPK2, AT5G25102, RE2,
AT5G18220, GATL2, AT5G56890, AT4G18660, RIPK, ALPHA-SNAP2, AT5G61590, AT4G31290, AT2G08986, AT3G50800, PHYE, AT1G53950, AT5G49320, AT2G12557, AT1G01240, AT1G25240, AT3G28800, AT4G20320, AT3G23090, ALPHA-VPE, SULTR3;1, AT5G57910, ARC5, AT3G05500, AT3G05940,
AT5G67340, EMB3142, TPR12, PYRB, UXS6, AT1G26558, AT5G46000, AT1G13390, THY-1, AT4G12820, CYCB1;3, AT2G33320, AT1G23390, QUL2, ARF11, AT3G43524, AT2G15025, AT3G55070, AT2G04750, scpl18, AT1G35880, IAA29, AT1G69910, AT4G04655, AT5G38275,
AT5G58920, AT1G36890, DGK3, WRKY27, AT1G65875, MYR2, AT2G44940, SULTR3;4, AT1G50800, PME7, AT5G49100, scpl10, AT5G14970, AT3G50695, AT5G28053, AT1G66450, AT4G13611, AT3G18280, GLR3.4, AT5G37940, BBX31, AT2G07811, AAE18, AT1G17300, AT2G21510,
AT4G08691, MIR156c, AT5G39490, AT1G21440, B ALPHA, GASA5, AT2G07470, AT2G28810, ABCC11, ABCG18, AT4G08490, FAF4, AT2G19530, AT1G71700, WRKY75, AT1G05370, AT1G13930, AT1G49310, AT1G63010, XPO1A, AT1G74750, SPIK, MSL5, AT5G41310, AT4G15660,
AT5G37870, AT4G32870, AT3G29105, AT5G01720, AT5G52530, AT3G13898, AT3G11250, AT1G18070, AT1G80000, AT2G18196, MIR2111b, AT5G16240, AT1G10650, AT5G13410, AT4G12735, VLN1, AT5G47070, AT1G02260, MIR400, AT4G24175, KCS19, AT2G31990, AT5G57100, AT3G53190, AT4G10680,
AT2G23118, AT1G06200, AT3G10970, AT1G36300, AT1G55170, AT4G24780, AT1G42470, ALN, TRM24, UGT76B1, AT3G28680, AGL95, AT3G06270, AT1G63520, AT3G30859, AtCDC48C, AT4G11540, AT5G67490, AT5G57410, AT4G12100, AT1G76270, CNGC14, AT4G19730, NRT2.3, SCC3,
ARF3, TSD2, AT3G48410, AT1G49210, AT2G15730, HMGB3, ATCS, AT1G73066, ADNT1, AT4G37022, MAF3, AT3G59740, AT2G25970, AT2G44070, TTG2, bZIP19, EMB1241, ARA6, AT3G25660, AT5G65600, AT2G19700, AT5G55650, AT1G42460, AT2G40990, NPSN13,
LCR68, HOL3, AT1G25500, AT1G44990, BRK1, AT1G33110, AT4G22160, TUA1, STN1, REV3, HSFA7A, RAN4, MDAR6, AT2G13143, AT1G57765, AT1G52857, AT2G25310, AT5G17795, NAC048, AT1G62095, PES2, MIR414, AT2G19650, AT5G54300, AT3G44780,
AT3G22970, AT3G43750, AT3G57820, GSK1, AT2G10975, CIB22, AT1G66900, AT5G10350, AT3G13225, BAM3, RS41, AT2G40004, IAA12, AT5G59260, AT4G26620, AT4G28800, AT1G50380, MIR397a, SCP2, AT5G03668, PARP2, AT2G39870, AT1G68700, AT4G10440, NAC061,
AZG1, SDH6, CID3, RPS28, VPS15, HAM3, AT3G06035, AT4G25160, AT3G30147, AT5G67140, AT3G17380, GYRA, AT1G55475, AT2G16750, AT5G67010, HK2, AT4G10230, AT2G03470, AT1G63430, AT5G03020, AT3G48030, AT2G31080, AT3G62460, AT5G12420, AT2G26380,
AT1G27890, BZIP27, AT4G29070, AT3G11640, AT5G02330, AT1G06810, AT3G03460, CDPK1, AT4G00130, AT3G12910, AT5G24880, CNGC15, MUB1, AT2G39795, PYRD, Hsp70-2, AT1G29730, HCT, MUB4, EDA31, AT1G36290, AT2G09860, TBL36, NAC100, AT2G44930,
AT1G11700, AT2G04280, AT3G06410, AT4G02610, PROPEP4, AT5G54550, ATMAP65-6, NEK4, ETO1, AGD1, AT1G09730, GLR2.9, ARA4, AT5G64395, AT1G69030, AT5G25820, AT5G65440, AT1G50020, AT3G12320, AT4G22770, AT5G38510, PREP1, AT1G53070, NF-YA4, AT5G63620,
RTFL19, AT5G59350, AT2G07240, AT1G54955, NRT1.1, AT5G07330, ACS9, UBC31, AT2G40020, AT1G47690, RIP3, AT4G02733, AT4G14165, AZI1, AT3G01660, MSR1, ATPQ, AT1G11230, AT3G28700, GALS2, EXPA19, CPK5, AT1G51805, MSL6, AT1G43940,
AT4G26550, AT3G43432, AT5G18310, AT2G39710, AT4G05497, AT2G40260, AT5G59470, AT4G17580, AT3G29330, AT1G51930, PERK1, AT1G50732, AT1G52320, DGK2, AT5G17390, AT5G53740, AT1G48745, AT5G26233, AT1G61910, RGP4, AT3G08660, AT5G28280, SAP18, ABI3, AT1G15320,
AT5G47180, AT4G35720, AT5G48385, AT4G30830, TGA10, CBF4, DPL1, P5CS2, sks4, AT3G44710, GSL03, AT1G66890, AT2G01130, AT5G39230, NHD1, AT2G07300, MYB3, GTL1, AT2G13990, BRG3, AT4G19191, RBL2, AT4G03340, AT3G30580, TAP38,
TPR9, MYB88, AT4G19180, AT3G02390, AT3G19085, LINC2, AT5G62130, AT2G30690, PP2-B5, AT1G69760, AT5G55720, AT3G09750, AT3G59680, MES11, AT5G52010, AT1G08890, AT4G16935, BBX30, AT5G45480, AT4G23470, AT4G22960, AT4G07550, AT2G27680, AT1G73600, OFP12,
PP2-A11, AT1G50880, AT3G02860, AT1G35745, EXO70G1, AT5G34945, AT5G59940, AT3G47295, AT2G36430, OPR3, AT4G02950, RH8, SRG1, ROPGEF5, AT3G50301, HPR3, AT4G11810, AT2G29995, UMAMIT16-psi, AT4G25790, AT5G17440, NHL25, MYB101, AT1G50730, FAR8,
AT4G18520, AT1G17680, AT1G23150, AT2G25305, AT5G09780, AT4G14320, AT4G24790, AT3G25450, ANNAT7, AT3G04500, PERK3, AT2G26120, PYL11, AT3G46680, AT3G30885, AT1G23790, TRM12, AT5G49260, AIG2L, AT1G31355, AT1G64760, AT3G20541, GLUR2, AT3G04300, AT5G49920,
AT1G66720, AT3G43573, AT4G16630, SPCH, AT2G23985, AT1G32172, AT5G54206, AT2G02210, AT3G11680, AT5G41620, SCRL20, SK4, AT1G70040, HEN2, CYSD2, AT1G77310, ECT5, AT1G63850, AT5G25470, CYTC6A, AT1G75060, FTSH1, AT5G24340, CLE18, SOS1,
AT3G28310, NPGR2, ARIA, EBF1, BGLU16, MYBL2, MYB20, AT1G69280, IAGLU, AT3G05155, AT5G42323, BAT5, AT4G36230, AT4G17250, GMII, AT5G11242, AT4G37380, BZO2H3, MAP65-5, CYP71A13, AT5G47510, AT5G48630, cdc2cAt, AT3G23175, AT1G74940,
AT1G63060, AT5G19540, AT1G02610, GONST4, MYB78, AT5G53140, PLP6, PRXR1, AT3G52800, AT4G19800, TBP1, BASS2, AT1G48750, AT1G63855, ATR, AT4G15420, AT2G13060, AT4G16024, AT4G14548, AT2G35250, TIL1, AT3G47030, AT2G31560, AT4G08460, AT1G33600,
LTP6, AT3G29460, SWEET2, AT1G75890, AT1G21975, AT5G24210, GATA3, AIG2, AT4G14420, CYP98A9, AT5G64342, AT5G48110, AT1G19835, AT2G17960, AT4G12190, AT3G45755, AT3G16190, RCD1, AT3G53170, CYP90D1, AT1G70100, AT1G67850, WAK3, SEC1A, AT4G02370,
MOD1, DFC, AT5G24230, HSFB3, AT5G28890, RTFL2, AT3G13275, GLTP3, CSA1, AT2G03180, AT2G41330, AT3G13594, AT1G04840, FER1, AT4G02140, AT5G02890, AT1G54840, ACO2, AT1G72540, SIG2, AT3G59590, AT3G30230, AT3G62097, AT3G58180, NLA,
AT1G66100, AT1G74130, AT3G31420, AT1G26200, CAX3, AT1G64850, AT4G24970, HISN6B, NOA1, HMGB6, AT3G14200, NDL2, AREB3, MIR849, MEE18, ABCC3, NDT1, At17.1, NAP, AT5G48060, AT2G12910, EMB2813, AT1G36922, AT1G30780, AT1G62870,
SCPL7, MYB3R-5, AT3G17350, AT5G48605, MYB22, AHP3, AT1G55100, HEMG2, AT1G36230, AT3G23390, AT1G72800, UPI, NF-YA9, AT5G25590, AT5G23360, AT4G08875, AT1G24060, AT3G52527, AT4G39240, AT2G22760, AT2G38070, TAS3b, HB23, AT3G29260, AT3G62930,
AT2G30362, AT4G06646, AT3G02370, PUB9, AT1G03320, AT4G31880, U49.1, BT2, AT1G72890, AT4G25310, SEP1, AT4G27270, PARG2, DL1E, AT4G36050, AT1G62130, AT4G13000, AT4G08035, C/VIF1, AT5G03460, PG1, AT2G42300, AT5G07800, LAC12, WRKY28,
PSBP-1, WIH2, AT1G03520, emb1187, AT5G38550, AT5G37070, ABCC1, AT5G66550, AT5G20060, AT4G26830, AT3G51330, GYRB2, GOA, AT1G28930, AT3G59610, GRI, AT2G17610, BAP2, AT1G18265, SYN3, FUT4, AT1G49090, AT5G05220, GATA1, PFA-DSP1,
IRX15, AT1G78095, AT3G22421, SAG29, GSTU26, AOP3, AT1G65541, AT3G33058, AT2G12083, AT1G26590, AT5G03850, PGRL1B, AT1G66760, AT4G37100, ATCES1, ERD2B, AT4G13040, AT3G31317, HSFA6B, SDR4, AT2G05645, CYP707A2, AT5G37740, AT4G39170, AT1G12320,
LHW, AT4G08690, AT5G28773, LIP1, HAM4, AT1G50630, AT5G45920, GLL22, AS2, RHA2B, AT2G41620, AT1G77910, ABCB6, AT3G33076, AT5G20220, RBCS1B, ALDH2C4, RKF1, KNAT7, AT2G02061, AT4G05370, AT2G29660, AT1G79240, AT5G64150, AT1G02210,
Erv1, AT5G24890, AT3G50380, RALFL3, AT2G32050, AT3G27290, AT1G63080, AT1G22480, TCX2, AT3G06340, AT4G37690, AT3G27883, PMR6, AT1G61320, AT5G54360, WAVH2, AT5G25800, AT4G09040, MIR169f, bZIP, NLP7, AT1G24095, CES101, AT3G05540, AT4G35500,
AT4G01490, AT5G53030, AT1G54790, AT3G19030, AT1G21651, PIE1, DPE1, SLP3, PTF1, AT4G30330, AT1G52600, MYA2, ABR1, AT5G41800, AT1G53330, FED A, AT2G28920, AT2G23321, AT4G11945, AT3G18930, AT4G20200, AT2G04690, AT4G19360, AT2G30933, AT5G02220,
MEF29, AT1G51405, MIR834, AT5G40810, PDLP3, PME3, AT1G49590, WRKY23, HMT-1, AT3G58590, CLPB4, AT2G18162, AT1G13607, CYP79C2, BARS1, AT3G05050, AT2G13110, BCA6, AT1G64620, PSS1, SAC3B, NF-YA6, PEI1, MSH5, TLP7,
AT1G67120, AT3G28770, ABCG2, AT5G38344, scpl41, AT4G17587, AT1G20400, PSKR1, ERL1, AT1G22350, AT4G17940, PSRP2, AT2G39851, AT3G49115, LPPbeta, AT4G03720, IPT5, PLC5, AT5G66420, AT3G06970, AT5G06130, AT3G17080, PIS1, AT1G49930, AT3G23930,
AT3G54790, AT1G10865, AT1G04290, FRS12, VSR7, AT1G36650, AT4G08260, AT5G48290, AT5G28450, AT5G65650, AT1G80520, AT1G42430, AT5G58000, PP2-B1, AT2G32788, AT3G45390, AT2G22345, AT1G12070, AT5G03600, AT3G01430, STP6, AT3G14240, SRF1, MEF21, TLP-3,
AT3G27900, AT3G32360, AT4G38950, AT1G06720, AT2G16005, BSK1, AT4G08510, AT2G25670, AT1G70782, AT3G49480, AT3G29774, AT3G55600, AT2G46250, OSM34, AT2G18890, AT2G16410, LOL1, LSM8, AT3G11490, NAC007, AT2G44660, AT3G57200, CEL3, AT4G28290, LOX6,
AT1G09320, XYL4, UCNL, AT3G45252, AT1G58025, CYP97A3, AT3G45673, SPX1, ATCOAE, HDG2, MYB86, AT1G31430, NUDT17, AT1G63206, MTA, TFL1, MPK1, AT2G01780, EDD1, SCL30, AT4G17360, bZIP42, GLR2.4, XCT, AT3G28430,
AT5G01850, CYP71B18, AT2G24280, LSH5, AT1G28007, TIM8, AT2G31740, KICP-02, AT4G01410, AT2G27340, AT5G24690, AT4G32350, AT1G44382, SDR5, AT3G30708, AE7, MAKR2, AT5G52495, AT3G15650, SOB5, ENODL8, ENDO4, AT3G01300, GATA5, AT5G35880,
CYCA3;4, AT1G68580, AT3G60520, SUR1, TTA1, ACS8, GIF3, LSM3A, AT5G15390, AT1G48610, MYB61, AT3G51930, AT2G39805, AT4G34670, AT5G65495, AT1G22490, AT1G50930, CLC-A, ATL4H, AT5G33421, AT2G01710, AT4G02317, AT1G09280, PIL2, PDE135,
AT1G79100, PUB14, RKD5, PLC9, TFIIB, AT5G39850, AT5G65240, AT4G02800, AT1G62660, AT5G27700, AT5G06480, ARF13, TRFL6, SCO2, AT3G51190, AT3G03550, CSLC5, RAD4, AT5G22990, AT1G25320, AT1G62085, TT5, NUDT3, AT3G20650, AT3G26235,
AT1G70110, LSU4, AT4G39270, AT2G43340, AT2G26500, PRSL1, AT1G58410, EIN2, COL4, AT1G47460, PSK2, AT2G20320, COL2, RTFL21, MIR158b, AT2G14660, AT2G42360, AT1G70470, AT1G80850, FDH, PUB8, AT5G14890, AT4G11211, ATHB13, AT2G12640,
APD2, AT5G49465, UMAMIT35, AT4G06609, AT3G28923, AT1G13310, AT4G21902, AT1G24577, AT1G71828, VPS41, AT3G58220, AT3G56050, AT1G73210, RLP14, AT5G52550, MEKK3, AT2G19803, AT3G02880, AT1G33070, AT1G09820, APY2, DIN11, LAC8, CVP2, AT5G06750,
AT4G32340, AT5G55670, AT3G22436, SESA2, AT1G54820, GLTP2, AT5G38200, PAS1, AT1G31875, AT3G53065, AT2G16360, MIR160a, AT1G58090, AT5G14690, AT5G39980, EXL7, AT1G60150, AT5G55530, AT1G63300, AT1G66245, CPK14, PKDM7D, GC1, AT3G33080, AT5G12900,
AT3G53611, scpl31, AT1G36763, AT5G50000, AT5G58110, EFR, AT5G34871, LCR49, AT1G33700, AT5G08075, AT1G72570, AT5G01860, AT1G28395, CRK, AT2G05765, AT5G26730, LBD1, AT2G32905, AT4G09540, AT2G13470, AT1G03240, AT2G06555, AT3G48515, AT2G04210, AT1G33930,
AT5G24390, AT3G09630, AT1G65342, AT2G16620, BBX13, AT2G17760, AT5G56570, AT5G45760, AT4G01575, AT3G22620, AT2G47890, bZIP5, AT1G69110, AT3G58720, RPP8, PDIL5-4, AT1G41840, AT5G57070, AT5G20370, AT1G36260, CAD1, HAM1, AT1G57690, AT5G60380, RPB5E,
ESE3, AT1G59660, GSTF7, AT3G30719, AT5G45580, AT5G01020, AT5G30628, GA3OX1, LBD20, GSTL2, AT5G56380, 4CL1, PRMT3, AT4G30170, EDF3, AT3G05570, AT1G06475, AT2G25530, AT2G17740, AT1G13920, AT3G01175, AT1G09660, AT5G17680, AT5G44005, AT3G60286,
AT4G38370, AT4G16770, AT1G16310, CST, AT5G43150, AT2G06235, AT3G46910, AT5G59540, AT2G37130, AT1G34904, AT1G52140, AT5G38720, HDA05, SIP1;2, AT5G62420, CLC-C, AT1G75980, AT5G01480, ZF2, AT1G60060, DRB5, AT2G02170, AT1G20405, AT5G36935, AT1G33470,
DES-1-LIKE, AT1G78820, NDB4, HB5, AT4G01895, GSTT2, SBT5.4, AT3G31425, AT4G08262, AT3G62890, HVA22D, HDG3, AT4G00560, AT3G26612, GTB1, AT4G32140, AT1G56553, AT2G37440, MIR399a, AT2G40500, WOX7, AT3G49520, LTP, XTH15, WUS,
AT5G60966, EC1.2, RHS19, AT5G07790, ENODL5, ACT1, AT1G65150, AT5G35560, Tudor2, AT5G46220, LDL3, FACT, RGL2, AT3G24180, AT4G15690, FAP1, AT4G15590, AT4G20830, AT3G52870, AT3G42148, DPA4, MAPKKK5, FAF1, AT4G10530, AT2G01460,
MIR822, ABCG25, AT1G19410, AT1G04040, APG7, UBP16, AT3G52240, AT5G10504, RIC10, AT2G27320, CDKB2;2, AT4G39690, AT4G12405, AGAL1, AT5G35380, AT2G18670, bZIP52, AT5G09850, AT2G26860, AT2G19220, APL4, AT1G07300, AT3G57120, AT3G14280, IGMT5,
CKX1, ABCA9, TROL, RABA1f, AT5G22555, SUS3, AT5G38396, AT4G10030, AT2G46780, AT2G22650, AT5G14035, AT1G09260, AT3G59880, AT3G56600, AT2G44000, AGK2, AT4G13572, EDA2, LHT1, AT1G20120, AT2G16018, AT1G61660, AT1G78020, AT1G55265, AT5G51270,
AT1G72220, AT1G03820, AT1G36580, AT4G16230, DCL3, TPR3, PFK1, AT4G04680, AT1G63170, AT3G30700, WRKY41, DMP2, AT1G42852, AT2G22050, AT1G69570, AST91, PDE340, AT1G40078, SYP81, AT2G45910, AT5G08180, AT5G35356, MAP65-8, AT1G68490, AT5G38170,
AT4G05160, ADF1, AT3G42656, BGLU36, MAP70-5, AT4G28775, AT3G58210, AT5G28620, AT5G56530, PAPS3, AT3G30819, AT1G73875, RPN1A, AT1G54700, TRM28, OCT4, AT2G03580, CLL2, HAT14, AT3G42178, AT1G20070, MIR395a, AT3G22810, AT5G15070, AT1G79510,
AT5G02480, AT4G13970, AT5G14880, AT1G72240, AT4G36970, AT4G00880, AT5G07310, AT1G69572, AT3G18777, RKL1, AGL36, MES1, AT2G19806, FAD3, AT4G18596, AT3G44080, AT2G18600, BLH1, WPP3, AT4G17100, AT3G29643, AT1G75388, RNS3, AT3G01810, AT5G13370,
AL1, AT4G05494, AT2G17460, AT5G23830, LACS9, AT2G45590, AT2G18540, AT2G32730, AT4G32470, AT1G80870, ITPK4, AT2G28080, RWA3, AT2G03930, USPL1, AT5G34854, AT1G32930, OFP13, AT2G28540, AT3G07180, AT2G07550, AT1G71866, AT2G40820, AT4G15120, KOM,
AT3G54410, AT3G28925, AT5G23130, NF-YA5, AT1G70790, CYP71A25, AT1G04670, RGF7, RK1, AT1G71410, BEE2, AT5G44910, AT1G76070, AHP4, FRA8, AT2G03010, AT3G44280, AT1G80220, AT2G28140, SPPL2, UAP56a, LON3, EGY1, AT2G13363, AT1G57550,
RPP4, WAKL1, AT1G50130, AT1G43723, AT1G43665, LBO1, AT5G65290, AT1G74440, AT3G21100, AT5G04120, AT2G34010, E12A11, AT1G31319, AT4G31985, RABA1b, AT3G59190, AT3G63340, AT5G49430, SDE3, AT5G45720, SEC8, AT2G35570, AT1G75800, AT1G53163, RALFL5,
AT5G58950, AT3G61790, AT2G37975, EMB2769, PDLP7, SMC6A, AT2G44798, DPBF2, CDPK6, LHT7, AT3G27968, PAH1, AT2G28270, PDS1, SHB1, AT3G28710, AGL66, AT1G17410, PERK5, AT4G14020, SHN1, AT3G58380, ATK2, CDS5, AT5G13250,
AT4G03180, GALT1, AT4G03950, AT2G10850, ALIS1, TTL2, AT5G15815, APT1, AT2G05810, TLP10, AT3G55020, HCF243, AT5G38780, AT2G06830, AT5G66180, FP6, NAC090, AT4G11800, AT4G28940, AT1G65481, AT1G79980, P5CS1, AT1G12180, AT1G72010, MFDX1,
ETR2, INO80, HCA2, AT1G26773, KCO2, AT4G33770, AT5G39250, AT1G09040, AT3G11600, HMGS, ECA1, AT5G01320, BGAL1, BZIP61, TTL, FOA1, MYB116, XLG1, AT1G74680, AT4G40080, AT1G45140, AT5G02435, SCL33, GRF5, AT4G24160,
AT2G15695, AT1G20530, AT1G51610, AT3G30110, BTR1L, AT1G06090, AT1G33080, AT3G52690, GPX2, AT4G16000, AT5G56960, CAM2, RSL4, GA2OX2, CYP702A8, ChlAKR, ACA1, MTM2, QQT2, AT3G45460, CRK1, AT1G51240, AT5G03880, ZDS, AT5G01880,
AT3G50845, ARA-2, AT4G18250, AT1G70750, AT4G08455, CYP722A1, EDA24, AT1G19480, AT5G16590, AT2G35290, AT1G26916, AT3G25610, AT4G27220, EMB2816, SLD1, AT3G48180, AT3G59210, GPX8, SKS6, MYB84, AT4G01865, AT5G18920, AT3G06125, AT2G06845, AT5G66740,
AT2G42480, AT1G32190, AT5G62960, BGAL9, AT4G12490, AT4G08450, AT4G03732, AT3G59850, AT2G19880, TUB1, AT5G52890, AT1G34575, VAMP713, AT2G38350, NUB1, CYP708A1, AT1G21340, AT5G46915, AT1G61760, SULTR2;1, UVR8, MAPR3, NF-YC12, DGR1, AT4G17990,
AT4G10390, EMB269, SYP42, AT1G73780, AT3G61111, AT3G51270, AT4G22490, AT5G29058, WTF9, AT2G21720, NRPD7, AT1G44045, AT5G13030, ARASP, ARI9, AT1G19470, AT1G70970, SCPL32, AT5G35413, AT4G30260, AT1G14990, AT4G39160, AT3G15890, AT5G03620, TBL11,
AT2G43440, AT1G03730, AT1G17510, HCF164, AT1G72690, AT5G57500, AT5G47860, CRR3, AT5G39090, AT5G35118, AT3G43575, MSRB2, NCS1, AT2G23680, AT3G14185, RALFL24, AT1G29660, AT1G53430, NAM, AT4G29920, AT5G02590, AT4G23770, AT3G17290, Haspin, MKK4,
AT3G31960, AT5G37970, AT1G51970, AT1G36950, AT3G60238, AT1G03350, AT1G43000, AT5G27705, AT3G48940, AT5G48790, AT2G37730, BPM2, AT1G23205, AT1G23074, ATRZ-1A, AT4G32190, SRF6, DREB2B, AT5G45220, HSL1, PTB2, AT5G24000, ECT8, NIT2, RLK4,
AT4G32360, NRPA1, AT2G25760, AT1G79890, AT2G20170, SAUR36, AT1G15772, AT3G61389, AT4G38730, JAZ10, MPK10, AT4G08872, AT2G34890, OPT3, IDD16, AT3G20460, HDA9, AT5G24990, MGP2, PTM, AT4G09500, MIR844, ATRER1A, AT4G31140, AT4G36640,
DSI-1VOC, AT4G25870, AT5G01365, AG, AT1G52990, AT3G46875, SMC2, OCT2, MIR172e, BOB1, AT1G20390, LINC1, 3BETAHSD/D1, GR-RBP1, NADK1, AT5G11070, AT3G43270, AT3G29755, AT3G29633, AT2G02830, AT2G27950, RR18, PTR1, AT1G77480, AT4G16105,
AT1G30350, AT2G44240, AT5G40620, RLP44, AT1G31490, AT5G52880, AT5G47170, AT1G75400, AT2G25910, AT5G40970, AT5G37445, CPK17, AT1G15430, GSL05, AT2G46670, AT4G10630, AT4G00160, AT4G24050, AT2G36340, AT1G31163, AT1G32860, AT4G21740, AT2G05750, AT5G27967, GIS2,
AT5G40270, AT2G47280, AT5G60010, AT5G56240, RTFL7, AT5G23250, AT3G21130, CSD1, AT3G11960, SDE5, AT1G73860, AT3G48235, SDG16, LCR42, AT3G18450, AT2G29590, AT4G35850, AGP21, AT1G02600, MIR168a, AT5G30428, LRE, AT1G53625, AT2G10550, AT4G12917,
AT2G15250, AT3G28985, RGS1, AGL97, PP2C52, MIR156a, AT1G44010, GGP1, ckl8, AT3G52360, GAUT7, AT4G15700, MEE22, QC, AT5G48440, AT5G44090, SLY2, AT3G05415, BTI2, AT4G03090, CNBT1, AT2G46787, AT4G26385, HIPP25, AT1G77750,
DPMS3, AT2G22520, AT1G47380, DWA3, MYB6, AT3G44820, BOR1, AT1G74320, AT2G39630, PHB7, AT5G61680, WIP5, APT4, EFS, AT1G21730, AT4G19860, AT3G59750, AT5G50315, SYP112, AT4G08280, AT2G41710, AT3G15630, AT3G48060, AT4G22430, HSFA1D
